Organism: Homo sapiens
Source: Harmonizome dataset Rummagene Transcription Factor Associations 2026
Set type: transcription factor
Association: gene-transcription factor associations from automated text-mining of biomedical literature
Measurement: association by text-mining

Genes (42):
- MXD1 (MAX dimerization protein 1)
- TSPAN12 (tetraspanin 12)
- CCDC39 (coiled-coil domain 39 molecular ruler complex subunit)
- TLCD5 (TLC domain containing 5)
- DNA2 (DNA replication helicase/nuclease 2)
- PPWD1 (peptidylprolyl isomerase domain and WD repeat containing 1)
- FCGRT (Fc gamma receptor and transporter)
- ERO1B (endoplasmic reticulum oxidoreductase 1 beta)
- SNX6 (sorting nexin 6)
- TRIM33 (tripartite motif containing 33)
- PCYT2 (phosphate cytidylyltransferase 2, ethanolamine)
- ZNF530 (zinc finger protein 530)
- CNOT4 (CCR4-NOT transcription complex subunit 4)
- ZFP90 (ZFP90 zinc finger protein)
- SPATA13 (spermatogenesis associated 13)
- SCLT1 (sodium channel and clathrin linker 1)
- TRAF2 (TNF receptor associated factor 2)
- MCFD2 (multiple coagulation factor deficiency 2, ER cargo receptor complex subunit)
- CERT1 (ceramide transporter 1)
- PEX11G (peroxisomal biogenesis factor 11 gamma)
- ERI2 (ERI1 exoribonuclease family member 2)
- PABPN1 (poly(A) binding protein nuclear 1)
- TPH1 (tryptophan hydroxylase 1)
- PKIA (cAMP-dependent protein kinase inhibitor alpha)
- COL11A2 (collagen type XI alpha 2 chain)
- ARMCX6 (armadillo repeat containing X-linked 6)
- AKR1A1 (aldo-keto reductase family 1 member A1)
- MORN2 (MORN repeat containing 2)
- GLRB (glycine receptor beta)
- ZIC5 (Zic family zinc finger 5)
- UQCRH (ubiquinol-cytochrome c reductase hinge protein)
- CD33 (CD33 molecule)
- GIT1 (GIT ArfGAP 1)
- ZBTB9 (zinc finger and BTB domain containing 9)
- NYAP1 (neuronal tyrosine phosphorylated phosphoinositide-3-kinase adaptor 1)
- RNPEP (arginyl aminopeptidase)
- ARHGAP1 (Rho GTPase activating protein 1)
- SCO1 (synthesis of cytochrome C oxidase 1)
- CNOT1 (CCR4-NOT transcription complex subunit 1)
- SNX1 (sorting nexin 1)
- CLCN6 (Cl-/H+ antiporter 6)
- CTCF (CCCTC-binding factor)

Set: PMC11462941-CAS-115-2947-s001.pdf-138-CHAMP1_CHAMP1
Study: PMC11462941
